PMC3178610 F5
Homo sapiens, Enrichr library PFOCR Pathways 2023

Study: PMC3178610
Set type: genes read from a pathway figure of a published paper
Resource: https://pfocr.wikipathways.org/

Genes (9):
SLC37A4 CCL2 EGR1 GNAS CCL13 ATP1A1 NFKBIA SLC2A1 TNF
